Organism: Saccharomyces cerevisiae S288C
Source: Saccharomyces Genome Database phenotype annotations

Genes whose perturbation gives this phenotype (1):
- GTO1 (omega-class glutathione transferase): null, classical genetics PMID:16936141

Phenotype: resistance to chemicals: decreased (cystathionine)
Parent terms: is a resistance to chemicals: decreased
